GO term: positive regulation of protein localization to nucleolus
Species: Macaca mulatta
Database: Gene Ontology annotations
Description: Any process that activates or increases the frequency, rate or extent of protein localization to nucleolus.
Identifier: GO:1904751
Synonyms: positive regulation of protein localisation in nucleolus; positive regulation of protein localisation to nucleolus; positive regulation of protein localization in nucleolus; up regulation of protein localisation in nucleolus; up regulation of protein localisation to nucleolus; up regulation of protein localization in nucleolus
Parent terms: is a positive regulation of protein localization to nucleus; is a regulation of protein localization to nucleolus
Regulates: positively regulates protein localization to nucleolus
Aspect: biological process
Evidence codes: IEA electronic annotation

Genes annotated directly: involved in, IEA (4):
MCRS1 NMD3 SOX7 TERT
